Organism: Rattus norvegicus
Source: Alliance of Genome Resources disease annotations
Evidence codes: IEA electronic annotation

Associated genes (1):
- Fxyd2 (FXYD domain-containing ion transport regulator 2): implicated via orthology, IEA based on FXYD2 (Hsa)

Disease: renal hypomagnesemia 2
A hypomagnesemia characterized by autosomal dominant inheritance of hypomagnesemia due to renal magnesium loss that has material basis in heterozygous mutation in the FXYD2 gene on chromosome 11q23.
Identifier: DOID:0060885
Synonyms: autosomal dominant primary hypomagnesemia with hypocalciuria; FXYD2-RELATED CONDITION; HOMG2; magnesium loss, isolated renal; magnesium wasting, renal
Parent terms: is a primary hypomagnesemia; is a renal tubular transport disease
